Gene list: LINC02066
Species: Homo sapiens
Database: Enrichr library lncHUB lncRNA Co-Expression
Set type: genes whose expression correlates most with the named gene across public RNA-seq samples
Resource: https://amp.pharm.mssm.edu/lnchub/

Genes (100):
ABCG4, ADCYAP1, ADGRA1, AMTN, ARVCF, ASIC2, ATP6V1B2, AZIN2, BEGAIN, BSCL2, C1QL1, CACNA2D3, CAMK2B, CAMK2N2, CDH22, CDK5R2, CELF4, CHCHD6, CHGA, CHGB, CHRNA3, CHST1, CXCL13, CYB561, CYGB,
DBH, DRD2, ECE2, ELAVL4, ETV3L, FAM162B, FAM163A, FAM163B, FDCSP, GALNT16, GALR1, GATA2, HAND1, HAPLN4, HCN4, HMX1, HNRNPUL2-BSCL2, HOXC6, HOXC9, HTATSF1, IGSF10, IGSF21, INSRR, IRX4, KCNC4,
KCNG4, KIFAP3, LIN7B, LRFN2, LUM, MDGA1, MED12L, MINAR2, MSGN1, NEUROD4, NT5DC2, NTRK1, OR8B4, OR8B8, PCBP3, PCSK1N, PHOX2A, PHOX2B, PLCD4, PPM1J, PRCD, PROKR1, PRSS55, RAB3C, RADIL,
RASD2, RET, RFX6, RGS7, RIMBP2, RUNDC3A, SAMD11, SCUBE1, SLC29A4, SLC6A2, SMIM29, SPATA31F1, SSBP3, ST8SIA3, TAFA3, TAGLN3, TBC1D7, TERF2IP, TH, TMOD1, TSTD2, UNC5A, UNC5B, ZFHX4, ZFR2
